Organism: Homo sapiens
Source: Alliance of Genome Resources disease annotations
Evidence codes: IAGP association of genotype and phenotype

Associated genes (1):
- MUC1 (mucin 1, cell surface associated): implicated, IAGP PMID:23396133; IAGP

Disease: autosomal dominant tubulointerstitial kidney disease 2
An autosomal dominant tubulointerstitial kidney disease characterized by adult onset of impaired renal function and salt wasting resulting in chronic renal insufficiency and end-stage renal failure by the sixth decade that has material basis in eterozygous mutation in the MUC1 gene on chromosome 1q22.
Identifier: DOID:0061118
Synonyms: ADMCKD1; ADTKD2; AUTOSOMAL DOMINANT MEDULLARY CYSTIC KIDNEY DISEASE WITH OR WITHOUT HYPERURICEMIA; MCKD1; medullary cystic kidney disease 1; medullary cystic kidney disease, autosomal dominant
Parent terms: is a autosomal dominant tubulointerstitial kidney disease
